Disease: pycnodysostosis
Species: Rattus norvegicus
Database: Alliance of Genome Resources disease annotations
Description: An osteochondrodysplasia that has material basis in a mutation in the CTSK gene which results in dwarfism, brittle bones, osteopetrosis, shortening of the distal phalanges.
Identifier: DOID:0080038
Synonyms: CTSK-RELATED DISORDERS; PKND; PYCD; pycnodysostoses; pyknodysostoses; pyknodysostosis
Parent terms: is a autosomal recessive disease; is a osteochondrodysplasia; is a lysosomal storage disease
Evidence codes: IEA electronic annotation

Associated genes (2):
- Igf1 (insulin-like growth factor 1): marker via orthology, IEA based on IGF1 (Hsa)
- Ctsk (cathepsin K): implicated via orthology, IEA based on CTSK (Hsa)
